# 17304354-Table9s

Organism: Homo sapiens
Source: Harmonizome dataset GeneSigDB Published Gene Signatures
Set type: PubMedID
Association: gene-PubMedID associations by PubMedID of publication reporting gene signature
Measurement: association by data aggregation

Genes (22):
- B4GALT5 (beta-1,4-galactosyltransferase 5)
- GLB1L (galactosidase beta 1 like)
- FNIP2 (folliculin interacting protein 2)
- MT1F (metallothionein 1F)
- RAB31 (RAB31, member RAS oncogene family)
- WDFY3 (WD repeat and FYVE domain containing 3)
- PALM2AKAP2 (PALM2 and AKAP2 fusion)
- SLC38A5 (solute carrier family 38 member 5)
- PICALM (phosphatidylinositol binding clathrin assembly protein)
- KIF1B (kinesin family member 1B)
- GLUL (glutamate-ammonia ligase)
- MAFB (MAF bZIP transcription factor B)
- SOCS3 (suppressor of cytokine signaling 3)
- MT1E (metallothionein 1E)
- SBNO2 (strawberry notch homolog 2)
- DTX3L (deltex E3 ubiquitin ligase 3L)
- DESI1 (desumoylating isopeptidase 1)
- BCL3 (BCL3 transcription coactivator)
- MYO1F (myosin IF)
- MAP2K2 (mitogen-activated protein kinase kinase 2)
- SNX27 (sorting nexin 27)
- CEBPD (CCAAT enhancer binding protein delta)

Study: PMID:17304354
Link: http://genesigdb.org/genesigdb/signaturedetail.jsp?signatureId=17304354-Table9s
